GO term: positive regulation of homotypic cell-cell adhesion
Species: Drosophila melanogaster
Database: Gene Ontology annotations
Description: Any process that activates or increases the frequency, rate, or extent of homotypic cell-cell adhesion.
Identifier: GO:0034112
Parent terms: is a positive regulation of cell-cell adhesion; is a regulation of homotypic cell-cell adhesion
Regulates: positively regulates homotypic cell-cell adhesion
Aspect: biological process
Evidence codes: IDA direct assay

Genes annotated directly (1):
- Gbp1 (Growth-blocking peptide 1): involved in, IDA PMID:22465148
